Experiment (factor, cell type, genome): PBX3 GM12878 HG19
Species: Homo sapiens
Database: ChEA3, ENCODE ChIP-seq library
Content: genes bound by the factor in one ENCODE ChIP-seq experiment

Putative targets (1227):
AACS, AAMP, AARS1, ABCA11P, ABCA7, ABCB8, ABHD17B, ABHD2, ABHD8, ACAP2, ACOT8, ACTB, ACTL6A, ACTN1, ACTR1B, ACTR2, ACY3, ACYP1, ADAD2, ADORA2B, AFF4, AFG2B, AFMID, AGBL5, AGPAT1,
AIMP2, AJUBA, AK2, AKAP5, AKAP8, AKAP8L, ALKBH5, ALKBH7, AMD1, AMDHD2, AMER1, ANG, ANKMY1, ANKRD27, ANKRD36, ANKRD54, ANKS3, ANKZF1, ANO8, ANP32A, ANP32E, ANXA7, AP1G1, AP3M2, AP4M1,
AP5Z1, APEH, APOBEC3F, APOBEC3G, APPL1, ARAF, ARHGAP19, ARHGAP19-SLIT1, ARHGDIB, ARHGEF35, ARHGEF5, ARID4A, ARL15, ARL17A, ARL2BP, ARL6IP5, ARNT, ARVCF, ASF1B, ASPH, ASPM, ASTL, ATAD2, ATF4, ATG9A,
ATP1A3, ATP5F1B, ATP5F1E, ATP5PD, ATP6AP1, ATP6AP2, ATPAF2, ATR, ATXN2, AVPI1, AZIN1, B2M, B3GALT4, B3GAT3, BAD, BAMBI, BAZ1B, BBS10, BBS12, BBX, BCAS3, BCL2A1, BIRC6, BLOC1S3, BMF,
BMS1, BNIP3L, BOLA2, BOLA2B, BPGM, BRWD1, BTD, BTG1, BUB3, CAB39L, CALM1, CALM2, CALR, CAMTA1, CAND1, CANX, CAPSL, CASKIN2, CASTOR2, CASTOR3P, CATSPERG, CBLB, CBX6, CCDC137, CCDC144BP,
CCDC61, CCDC77, CCDC88A, CCL3, CCL3L1, CCL3L3, CCNG1, CCNL2, CCR3, CCR7, CCT3, CD63, CD68, CDC25A, CDCA2, CDCA3, CDK16, CDK5R2, CDKN1B, CDKN3, CDR2, CEBPG, CENPA, CEP131, CEP152,
CEP164, CEP57, CERS6, CETN3, CETN4P, CHCHD2, CHCHD7, CHD2, CHD6, CHD8, CHFR, CHMP2A, CHPF2, CHST2, CHTF18, CIT, CLDND1, CLIC4, CLSTN3, CLTC, CLUHP3, CNDP2, CNNM2, CNOT1, CNTN1,
CNTROB, COMMD1, COPE, COPG2, COPS3, COPS7A, COPZ1, COQ7, COX6B1, CPEB4, CREB3L3, CREB3L4, CRLF3, CRY2, CRYZL1, CSKMT, CTNNB1, CTNS, CTTNBP2NL, CYB5A, CYB5R5, CYCS, CYP2R1, CYP51A1, CYTH2,
DCAF4, DCAF5, DCLRE1A, DCUN1D4, DCXR, DDA1, DDIT4, DDX11, DDX11L10, DDX11L2, DDX12P, DDX39A, DENND2C, DERL1, DHCR7, DIAPH3, DLGAP5, DLL4, DMWD, DNAI3, DNAJB2, DNAJB4, DNAJB5, DNAJC11, DNAJC14,
DNAL4, DNM1P46, DOLPP1, DPP3, DPP9, DPY19L3, DRAP1, DRC10, DRC12, DROSHA, DSTYK, DTX2, DUSP10, DUSP2, DYNLRB1, E4F1, EEA1, EEF1A1, EEF1AKMT1, EEF2KMT, EFCAB11, EGR1, EHD1, EIF2AK3, EIF2B3,
EIF3CL, EIF4A1, EIF4A2, EIF4A3, EIF4E1B, EIF4EBP3, EIF4G2, EIF5, ELAC2, ELAVL1, ELMO2, EMC3, ENO1-AS1, ENPP5, ENSA, ENTPD4, ENTPD7, EPB41, EPHA4, EPHA7, ERCC2, ERI2, ERI3, ERICH1, ERLIN2,
ERV3-1, ESRRA, ETV2, ETV5, EXD3, F11R, FABP5, FAHD1, FAM111B, FAM117A, FAM120AOS, FAM156A, FAM27B, FAM27C, FAM76A, FAM76B, FAM86B1, FAM86B2, FAM86C1P, FAM86EP, FAM86FP, FAM86HP, FANCF, FASN, FASTKD5,
FBH1, FBXL6, FBXO24, FBXO31, FCHO1, FGF7P3, FGF7P6, FHIT, FICD, FKBP14, FKBP1A, FKBP1A-SDCBP2, FKBP3, FKBP8, FLAD1, FOXK2, FOXO1, FOXO3, FOXRED2, FRG1, FRG1BP, FRMD5, FRYL, FTL, FUS,
FYN, FZD4, GABPB1, GABPB2, GALNT18, GALT, GATAD2A, GATAD2B, GBA1, GBA1LP, GBF1, GDAP1, GDI1, GDI2, GFPT1, GIPR, GLCCI1, GLCE, GLIDR, GLIPR1L2, GLS, GLS2, GNA11, GNA12, GNAS-AS1,
GNB2, GNL3L, GOLGA2, GOLGB1, GOLPH3L, GOT1, GPHRA, GPHRB, GPR108, GRPEL1, GRSF1, GSTCD, GSTT1, GTF2A2, GTF2H2, GTF2H2B, GTF2H2C, GTF2H2C_2, GTF2IP1, GTF2IRD2, GTF2IRD2B, GTPBP3, GUCY1B1, GUK1, GUSBP2,
GUSBP3, H1-10, H1-10-AS1, H1-2, H1-3, H1-4, H1-5, H2AC12, H2AC13, H2AC14, H2AC17, H2AC19, H2AC20, H2AJ, H2AZ2, H2BC13, H2BC20P, H3-3B, H3C1, H3C10, H3C11, H3C2, H4C1, H4C11, H4C12,
H4C14, H4C15, H4C16, H4C2, H4C4, HACL1, HAGH, HBP1, HCFC2, HCG25, HDAC11, HDAC4, HEMK1, HEMK2, HERC2, HERC2P2, HERC2P3, HERC3, HES4, HEY1, HGH1, HIBADH, HIF1A, HINFP, HIP1,
HLA-DRB5, HLTF, HMG20A, HMGA1, HMGCL, HNRNPA1, HNRNPA1P10, HNRNPAB, HNRNPC, HNRNPH1, HNRNPH3, HNRNPLL, HNRNPR, HOOK1, HPCAL4, HRAS, HS3ST3B1, HSD17B7P2, HSP90AB1, HSPA14, HSPA2, HSPA5, HSPBP1, HTT, HTT-AS,
HYCC1, ID2, IDH3G, IER3, IER5, IER5L, IFI6, IFT74, IGF2BP3, IGSF9B, IL10RA, IL11RA, IL21R, IL6ST, ILF2, INCENP, INHBE, INO80C, INTS12, INTS6, IP6K1, IRAG2, IRF4, IRF8, IRS2,
ISCA1, IST1, ITFG2, IVD, IZUMO4, JAG2, JAKMIP1, JMJD1C, JPT1, JPT2, JUNB, JUND, JUP, KANK3, KANSL2, KANSL3, KAT6A, KAT7, KATNAL2, KCTD2, KCTD7, KCTD9, KDM3A, KDM5A, KDM5C,
KDM6A, KHDRBS2, KIAA0232, KIAA0513, KLF5, KLHDC3, KLHL25, KLLN, KMT5A, KMT5B, KPNB1, LANCL2, LCMT1, LCORL, LETM2, LGALS9, LGALS9C, LIN37, LINC00115, LINC00200, LINC00240, LINC00339, LINC00526, LINC00921, LITATS1,
LIX1L, LLGL1, LMAN2, LMBR1L, LMO4, LMTK2, LPXN, LRP10, LRRC56, LRSAM1, LSM14B, LSM4, LTN1, LYPLAL1, MACO1, MAF1, MAML1, MAML3, MAN1A1, MAP1LC3B, MAP2K3, MAPK3, MAPK8IP3, MAPK9, MARCHF2,
MARCHF3, MARCHF8, MAST4, MBIP, MBNL2, MCL1, MCM3, MCM7, MCPH1, MCU, MDH1, MDM2, ME2, MEA1, MEAK7, MECP2, MED29, MED30, MED7, MEF2A, MEF2D, MEGF9, MEIS1, MEPCE, MGAT2,
MIEF2, MIIP, MIR142, MIR181A2HG, MIR22HG, MIR3180-1, MIR3180-2, MIR3180-5, MIR4442, MIR4470, MIR4485, MIR4530, MIR4651, MIR4674, MIR658, MIR663A, MLH1, MLLT1, MOB3A, MON1B, MOSPD3, MPHOSPH8, MPV17, MPZL1, MROH1,
MRPL18, MRPL28, MRPL34, MRPL37, MRPL44, MRPS31, MRTFA, MSANTD4, MSH2, MSMO1, MSTO1, MTF2, MTFR1, MTFR2, MTG1, MTHFD1, MTHFD2, MTMR12, MTOR, MTRNR2L2, MTRNR2L6, MYH10, MYH9, MYL6, MYLIP,
MZF1, N4BP2L1, NABP1, NACA, NARF, NAT10, NAXD, NBPF11, NCF1, NCF1B, NCF1C, NCK1, NCKAP1L, NDUFA12, NDUFS7, NEMP1, NFATC2IP, NFE2L1, NFIL3, NFKBIA, NFKBIB, NFYB, NIPAL3, NISCH, NMT1,
NOMO1, NOMO2, NOMO3, NOTCH2NLA, NPHP4, NR3C2, NRBF2, NRDC, NRXN2, NSMCE1, NSUN5P1, NSUN5P2, NUBP2, NUCKS1, NUDC, NUDT15, NUF2, NUFIP2, NUMB, NUP62, NUP98, NXF1, NXPE3, NXT1, OAZ1,
OCIAD1, ODAD3, OGDH, OGT, OIP5-AS1, ORC2, ORMDL1, ORMDL2, OS9, OSBP, OSBPL2, OSBPL3, OSR2, OTUB2, OTUD3, OTUD5, OTULINL, OXSR1, P4HB, PACSIN2, PADI2, PAFAH1B2, PAFAH2, PALD1, PAN2,
PARL, PARP10, PARP8, PC, PCDH10, PCLAF, PCNT, PCP4L1, PCYOX1L, PCYT1A, PDCD1, PDE6D, PDIA6, PDP2, PDPK1, PDXDC1, PDXDC2P, PDZD7, PFKFB4, PFN4, PGAP2, PGD, PGK1, PGP, PHF1,
PHF21A, PHF5A, PHIP, PHOSPHO1, PHTF2, PIDD1, PIGN, PIH1D1, PILRB, PIM3, PJA2, PKM, PKNOX1, PKNOX2, PLCL1, PLEKHB2, PLEKHH2, PLEKHM1P1, PLIN3, PMF1, PMF1-BGLAP, PMS1, PMS2, PMS2P4, PMS2P5,
PMVK, PNKD, PNN, PNRC2, POGZ, POLD2, POLD4, POLE, POLI, POLR2A, POLR2J4, POLR3A, POLRMT, POMZP3, POR, PPFIA3, PPFIBP1, PPIA, PPIP5K1, PPM1K, PPP1CC, PPP1R15A, PPP1R15B, PPP2R1A, PPP2R5E,
PPP4R1L, PRADC1, PRC1, PRKACA, PRKCB, PRKCSH, PRKD2, PRMT1, PRPF40A, PRPF8, PRR11, PRR13, PSKH1, PSMB3, PSMD4, PTBP1, PTEN, PTK2B, PTMA, PTPN13, PXMP4, RAB11B, RAB36, RAB3A, RAB40B,
RAB40C, RAB5B, RAB5C, RAB8A, RABEP1, RABGGTA, RAD23A, RAD51AP2, RALGPS1, RANGRF, RAPH1, RASA4, RBL1, RBM27, RBM4, RBMX, RBSN, REXO1L2P, RFESD, RFT1, RFWD3, RFX2, RFX3, RGL2, RGPD5,
RGPD6, RGPD8, RGS5, RGS9BP, RHOB, RHPN1, RMI2, RND1, RNF11, RNF139, RNF34, RNF4, RNF5P1, RNF6, RNU4ATAC, RPL12, RPL18A, RPL22, RPL23AP53, RPL36AL, RPL4, RPLP0, RPN2, RPPH1, RPS11,
RPS19BP1, RPS2, RPS26, RPS5, RPS6KB2, RPUSD1, RPUSD3, RRBP1, RRN3, RRN3P2, RSBN1L, RSPH4A, RTN4, RTTN, RUMY1, RUVBL1, RWDD4, S100PBP, SAMD4B, SAP30L, SAP30L-AS1, SARAF, SARNP, SBDS, SBDSP1,
SCAI, SCAND2P, SEC22A, SECISBP2L, SELENOI, SELENOO, SELPLG, SEMA7A, SEPHS2, SEPTIN7P9, SFPQ, SFXN3, SFXN5, SH3GL1, SHARPIN, SHCBP1, SHF, SHKBP1, SHPK, SIGLEC14, SIGLEC5, SIRT4, SKA2, SLC15A4, SLC25A19,
SLC25A42, SLC26A2, SLC35A2, SLC35B2, SLC35E2A, SLC35E2B, SLC39A1, SLC39A3, SLC46A3, SLC52A2, SLC9A1, SLFN5, SLX1A, SLX1A-SULT1A3, SLX1B, SLX1B-SULT1A4, SMAD2, SMG1, SMN1, SMN2, SMOC1, SMPD1, SNAPC1, SNAR-C1, SNAR-C2,
SNAR-C5, SNCB, SNHG10, SNHG12, SNHG6, SNORA16A, SNORA57, SNRNP70, SNTB2, SNX32, SOCS5, SORT1, SP2, SP4, SPC24, SPDYE5, SPG21, SPRY1, SPRYD3, SPRYD7, SRGAP2B, SRP19, SRSF3, SRSF4, SRSF7,
SSBP2, SSBP3, SSR4, ST8SIA4, STAG3L1, STAG3L2, STAG3L3, STAG3L4, STARD3NL, STARD5, STARD7, STAT1, STAT3, STIL, STK17A, STRAP, STT3A, STX18, STX18-AS1, STX7, STX8, SUFU, SUGP1, SUN2, SUOX,
SUZ12, SWI5, SWSAP1, SYCE2, SYDE2, SYNRG, TAF13, TAF7, TAF8, TARS2, TASOR, TBC1D12, TBC1D2, TBL1X, TCERG1, TCF12, TCP11L1, TDP1, TDRKH, TEKT4P2, TEN1, TEN1-CDK3, TESK2, TFAP4, TFRC,
TIMM44, TK1, TLE3, TMBIM6, TMCC2, TMEM131, TMEM160, TMEM161A, TMEM170A, TMEM198B, TMEM41A, TMEM45A, TMEM60, TMEM9, TMSB4X, TMTC4, TMX2, TMX2-CTNND1, TNFSF9, TNIK, TOB2, TOM1L2, TOMM40L, TOMM5, TOP2A,
TP53INP1, TPI1, TPRG1L, TPRKB, TRAFD1, TRAPPC1, TRAPPC11, TRIB2, TRIM32, TRIM35, TRIP12, TRIP4, TRNP1, TSC1, TSEN54, TSHZ1, TSPAN15, TSPAN31, TSPAN4, TSPOAP1, TTBK2, TUBA1C, TUBB4B, TUBGCP6, TXN2,
TXNDC16, TYW1B, UBALD2, UBB, UBE2C, UBE2D2, UBE2I, UBE2Q2P1, UBE2Q2P2, UBFD1, UBL7, UBOX5, UCKL1, UGP2, UPRT, USP20, USPL1, UXT, VAMP1, VBP1, VCF2, VCP, VNN2, VPS35, VPS4A,
VPS53, VRK2, WASF2, WASF3, WASH3P, WASH5P, WASH7P, WASHC1, WASHC2A, WASHC2C, WASHC2EP, WBP1, WBP11, WDFY1, WDPCP, WDR1, WDR45, WDR6, WDR81, WDR89, WDTC1, WFS1, WTAP, XAB2, XIST,
XPNPEP1, XRCC3, YBX1, YIF1A, YIPF2, YJU2, YPEL2, YWHAQ, ZBED5, ZBTB3, ZBTB4, ZBTB8B, ZC3H10, ZC3H12A, ZC3H6, ZCWPW1, ZDHHC13, ZDHHC24, ZDHHC5, ZDHHC9, ZFAND3, ZFP36, ZFP91, ZFP91-CNTF, ZFYVE21,
ZMYM2, ZMYM5, ZNF100, ZNF107, ZNF138, ZNF14, ZNF141, ZNF143, ZNF17, ZNF174, ZNF195, ZNF20, ZNF208, ZNF211, ZNF253, ZNF254, ZNF273, ZNF276, ZNF281, ZNF3, ZNF335, ZNF367, ZNF417, ZNF418, ZNF429,
ZNF430, ZNF431, ZNF433, ZNF44, ZNF440, ZNF441, ZNF442, ZNF443, ZNF491, ZNF493, ZNF510, ZNF513, ZNF519, ZNF552, ZNF554, ZNF555, ZNF563, ZNF564, ZNF581, ZNF587, ZNF596, ZNF622, ZNF625, ZNF625-ZNF20, ZNF626,
ZNF627, ZNF655, ZNF669, ZNF670, ZNF670-ZNF695, ZNF675, ZNF678, ZNF680, ZNF681, ZNF682, ZNF687, ZNF691, ZNF695, ZNF700, ZNF709, ZNF714, ZNF717, ZNF724, ZNF726, ZNF737, ZNF738, ZNF763, ZNF77, ZNF774, ZNF775,
ZNF776, ZNF778, ZNF788P, ZNF789, ZNF799, ZNF814, ZNF823, ZNF844, ZNF85, ZNF878, ZNF90, ZNF91, ZNF92, ZNF93, ZNG1A, ZNG1B, ZNG1C, ZNG1E, ZNG1F, ZNRF2, ZPR1, ZRANB3, ZSCAN20, ZSCAN32, ZSWIM1,
ZSWIM3, ZSWIM8
